# MP_UREMIA

Organism: Mus musculus
Source: MSigDB 2026.2.Mm, Mammalian Phenotype Ontology

an excess of urea, creatinine, and other nitrogenous end products of protein and amino acid metabolism in the blood; usually indicative of kidney dysfunction

Members (443):
1500009L16Rik, 4931429L15Rik, Abcb4, Abcc5, Abcc6, Abcg5, Abcg8, Acbd5, Ace, Acox3, Actg2, Acy3, Adam33, Adamts2, Adcy3, Adcy6, Adipor1, Adora1, Agt, Agtr1a, AI467606, Alkbh6, Angptl1, Ank1, App,
Aprt, Aqp1, Aqp11, Aqp2, Aqp3, Ar, Arhgdia, Arid1b, Arid5b, Arl15, Arl8b, Arv1, Asah1, Atf2, Atp5f1b, Atp5mg, Atp5mk, Atp6v0a4, Atp8a1, Atp8b1, Axin2, Baz2a, Bbs4, Bcl2, Bcl2l11,
Bcr, Bdkrb2, Bhlhe40, Bicc1, Bicral, Blvrb, Bmal1, Bpgm, C1galt1, C1ql3, C3, Cab39, Cacna1f, Camk1d, Camkmt, Capza2, Cav1, Cblif, Cbx1, Cbx6, Ccdc92, Ccni, Ccr1, Cd1d1, Cd2ap,
Cd55b, Cdk18, Cdkn2aip, Cfap61, Cfh, Cgnl1, Chchd10, Chd7, Cimip2b, Clcnkb, Cldn11, Cldn12, Cldn2, Cldn7, Clec2h, Col18a1, Col4a1, Col4a3, Col4a4, Col4a5, Cox14, Cpd, Cr1l, Crybg1, Csmd1,
Cth, Cttnbp2nl, Cul9, Cxcr2, Cyp17a1, Cyp19a1, Cys1, D7Ertd443e, Daam1, Dbn1, Dcaf8, Dctn1, Decr2, Dlg5, Dlgap4, Dnah5, Dnai3, Dnase1, Dnase1l2, Dnpep, Dop1b, Dph6, Dscc1, Dsg1c, Duox2,
Duoxa2, Dusp1, Edn2, Egfr, Eif2ak2, Elmod1, Eppin, Ermn, Eya1, Fads6, Fah, Fam171a1, Fam72a, Fan1, Fas, Fastk, Fbln7, Fbxw8, Fgf20, Fgf23, Fgl2, Ficd, Fsbp, Fyttd1, Galnt11,
Gcgr, Gckr, Gcnt2, Gfus, Gimap6, Glis2, Gm2a, Gm5127, Gmppa, Gnao1, Gne, Gpd1, Gpr176, Gpr22, Gria1, Gtf2e2, Gtpbp10, Hadha, Hap1, Hddc2, Hgsnat, Hmox1, Hnrnpd, Hpse, Hspa4l,
Htr3a, Htr4, Id2, Ier5l, Ift43, Ift80, Igsf9, Ikzf3, Il6ra, Inhbb, Ints9, Invs, Irf6, Ism1, Itch, Itga1, Jarid2, Kcnq3, Kctd1, Kctd15, Kdm4b, Kics2, Kiss1r, Klhdc2, Klrc3,
Kmt2e, Kng2, Krt32, Lactb, Lama5, Large1, Lat, Lce1m, Lep, Lepr, Lgmn, Lgr4, Lin7c, Lmnb2, Lmod3, Lonrf2, Lrba, Lrmda, Lrrc23, Lsm8, Ltbp1, Lyn, Lypd3, Lypd6b, Macrod2,
Mafb, Magi2, Magix, Map3k12, Mapk13, Mapkbp1, Mgmt, Mitf, Mmut, Mocos, Mocs2, Morc4, Mpv17, Mras, Mrps35, Mstn, Mtarc1, Mybpc3, Myl12b, Myo1e, Myo7a, Myof, Nanos2, Ncald, Ndrg4,
Ndufs1, Nek1, Nek8, Neu2, Nexmif, Nfe2l2, Nol9, Nos2, Nos3, Nox4, Nphp1, Nphp3, Nphs2, Nrxn2, Nt5dc2, Nucks1, Nudcd3, Nup155, Pak1, Pck1, Pcmt1, Pdcd6ip, Pde7b, Pdgfc, Pdpr,
Pdzd8, Pgam5, Phb1, Pias1, Pik3c2a, Pilra, Pkd1, Pkd2, Pkd2l2, Pkig, Pla2g6, Plpp3, Pmm2, Pou2af3, Pou3f3, Ppia, Ppil1, Ppp2r5c, Ppp3ca, Ppt2, Prkra, Prmt1, Prss53, Psg25, Ptchd1,
Ptgis, Ptgs2, Pthlh, Pttg1, Pttg1ip, Pwwp3a, Pycr2, Rab4b, Ren1, Retreg3, Rgs2, Rhou, Rnf10, Rnf187, Rragc, Rrm2b, Rsad2, Rspo1, Rtn3, Samd3, Scand1, Scarb2, Scarf1, Sclt1, Scube3,
Sdc1, Sdc4, Sec24a, Senp1, Serpinb2, Serpine1, Sgms1, Sgpl1, Sgsh, Siglech, Sinhcaf, Slc12a1, Slc13a3, Slc14a1, Slc16a4, Slc22a8, Slc25a4, Slc26a3, Slc28a1, Slc2a9, Slc38a10, Slc38a3, Slc3a1, Slc47a1, Slc4a1,
Slc4a4, Slc6a6, Slc7a2, Slco2b1, Smad3, Smagp, Sms, Snca, Snx3, Socs2, Sod2, Sord, Spata3, Spp1, Spred3, Spryd3, Sptb, Sptssb, Sqstm1, Srsf4, Stard9, Stk24, Stk3, Stk39, Stx11,
Stx6, Sult1c1, Syt17, Syt4, Tagap1, Tars3, Tbc1d22a, Tbc1d31, Tbl1xr1, Tead3, Tedc1, Tfap2b, Tgfb1, Thra, Timm8a1, Tiparp, Tmem127, Tmem218, Tmem86a, Tmprss15, Tnfaip1, Tns2, Tomt, Tox4, Trabd2b,
Tram1, Trh, Trip13, Trp53i11, Trp73, Try10, Tspoap1, Tulp3, Txnip, Ubl7, Ubp1, Uchl1, Ucn3, Ulk3, Umod, Unc13c, Unc93b1, Uox, Upk2, Upk3a, Usp1, Vegfa, Vim, Vsig4, Wdr81,
Wdr89, Wdsub1, Wiz, Wnt1, Wnt11, Wwox, Wwtr1, Xdh, Xylt2, Zbtb20, Zdhhc13, Zfand3, Zfp354a, Zfp367, Zfp61, Zfp644, Zfp950, Zscan10

Exact source: MP:0009644
